C3 nephritic factor positivity
Homo sapiens, Human Phenotype Ontology gene annotations

The presence of autoantibodies (immunoglobulins) in the serum that react against C3 convertase (C3bBb).

Identifier: HP:0030888
Parent terms: is a Autoimmune antibody positivity

Genes with this phenotype in their diseases (1):
- DGKE (diacylglycerol kinase epsilon): Immunoglobulin-mediated membranoproliferative glomerulonephritis (ORPHA:329903, frequent)
